Disease: arcus senilis
Species: Rattus norvegicus
Database: Alliance of Genome Resources disease annotations
Description: A corneal disease in which there is a deposition of phospholipid and cholesterol in the corneal stroma and anterior sclera.
Identifier: DOID:11342
Synonyms: Arcus Corneae; arcus of cornea; Corneal Arcus
Parent terms: is a corneal degeneration; is a Corneal Opacity
Evidence codes: IEA electronic annotation

Associated genes (1):
- Kera (keratocan): implicated via orthology, IEA based on KERA (Hsa)
